# MOAP1

Organism: Homo sapiens
Source: miEAA, NPInter mature

microRNAs (44):
hsa-miR-10a-3p, hsa-miR-10b-3p, hsa-miR-1226-3p, hsa-miR-1237-3p, hsa-miR-125a-3p, hsa-miR-125b-1-3p, hsa-miR-130a-3p, hsa-miR-140-3p, hsa-miR-151a-3p, hsa-miR-16-1-3p, hsa-miR-188-3p, hsa-miR-205-3p, hsa-miR-218-1-3p, hsa-miR-24-1-5p, hsa-miR-25-3p, hsa-miR-26b-3p, hsa-miR-27a-3p, hsa-miR-297, hsa-miR-3129-5p, hsa-miR-3133, hsa-miR-3149, hsa-miR-32-3p, hsa-miR-363-3p, hsa-miR-412-3p, hsa-miR-4317,
hsa-miR-4319, hsa-miR-4324, hsa-miR-4329, hsa-miR-485-3p, hsa-miR-493-3p, hsa-miR-500a-3p, hsa-miR-508-3p, hsa-miR-513a-3p, hsa-miR-513b-5p, hsa-miR-576-3p, hsa-miR-580-3p, hsa-miR-581, hsa-miR-592, hsa-miR-597-5p, hsa-miR-624-3p, hsa-miR-670-3p, hsa-miR-876-3p, hsa-miR-92a-1-5p, hsa-miR-92b-3p
